Transcription factor: TBPL1 (TATA-box binding protein like 1)
Species: Homo sapiens
Database: ChEA3 tissue library, adipose
Content: genes co-expressed with the factor in samples of this tissue

Co-expressed genes (300):
NIPA2 MINPP1 MORF4L2 TIPRL CLP1 CEP15 LRRC42 RAB10 SDF2 EEF1E1 STARD3NL ALG2 MED31 OSTC GSPT2 ARF4 SRP54 NUDT11 ZUP1 COPB1 YEATS4 C14orf119 YWHAQ GTF2F2 TMEM263
INTS13 TCTN3 CDK7 DNAAF2 TEX30 PRMT6 THAP2 SLC35A2 MANF UBE2Z SMIM13 CCNE1 YIPF5 HSBP1 CCT2 MEX3C SHLD3 GPX7 DDX20 TCEAL7 DIABLO OAT DCUN1D5 SLC35B2 POPDC3
TBC1D19 SMG8 PDE6D COPS8 FKBP7 TXN RARS1 AP1S1 PHF23 C8orf88 NIPSNAP1 GPX8 PSMA5 PRDX4 COPB2 NUFIP1 NPTN DYNC1LI1 FAF2 KCTD17 FBXO45 PFN2 NKRF DPCD ARMCX2
G3BP2 TMEM39A MORN2 PIGK UBE2D1 PTDSS1 ZMYND19 SPATA24 TWSG1 TRAF4 RAB34 TRIM37 METAP1 ZBED8L ZNF497 BTG3 PUS3 DPY19L1 DDOST RPS19 SRPRB RAN ELOVL4 TRIAP1 TOR1A
RNF113A MED21 EXTL2 ORC5 DYNLT2B RPL32P29 NUDCD1 POGLUT2 SSR3 CISD1 RPL26L1 COPZ1 ANKRD13C CCT3 NAT14 GLO1 HSPE1-MOB4 ZNF425 FEZ1 TUSC3 DCAF13 VPS25 STT3A SERP2 ALG1
MAPK6 TCEAL8 MSANTD3 EIF3M GRSF1 SNX25 HMGN1 EXOSC7 CALU IKBIP VTA1 ZNF287 SEC61A1 FAM171B CENPS CNOT11 IFT57 PDIA6 ACTR10 FKBPL XXYLT1 PPP2CA KBTBD8 UTP18 RABIF
SET SLC1A1 CLDN12 CARNMT1 ASF1A ALDH18A1 NIP7 EDEM2 MINAR1 TMTC3 CAPZA1 TBCC SNRNP40 CDK5 RFK RWDD4 TXNDC9 PEX12 RDH14 C8orf48 UBFD1 TM2D2 REXO2 THAP10 HNRNPF
FAS BZW1 MOB4 TAF9 THG1L CCT8 ABHD17C RLIG1 DPY30 SHISA4 MCU RPS27L UBE2N SIX4 CLTA BEX3 ERGIC3 ZDHHC13 COPS3 DUSP12 DHX15 TWF1 ARSJ CCT6A IPO7
RCN2 DDX50 SRXN1 GZF1 GSR CSTF2 BLOC1S4 CPSF3 SARS1 MINDY3 EIF2S1 RPF1 NDFIP2 NPM3 AP2S1 BRSK1 CEP19 ELK1 ABCE1 AL022067.1 METTL23 AEN TBL2 ZNF229 NANP
TXNDC5 ZNF239 PIGU ARFIP2 SUMF2 HOMER1 CCDC43 ZMPSTE24 EEF1B2 RPN2 CTPS1 GLTP ATP6V1H PDZD11 GON7 B3GNT9 NSF CCT4 KBTBD6 TNFRSF10B MSL3B TMEM217 GTPBP8 TDG APTX
SEC13 MMADHC ZNF771 SEC23B PHF5A IER5 DYRK3 MRPS35 ZNF416 MAGT1 TLCD5 CHAC2 C1GALT1C1 TMED2 SPRTN MED20 SNRPN DSCC1 PIGN TMEM117 DNAJC1 HARBI1 CAPRIN1 KTI12 LRRC8E
STK16 RPLP0 GOT2 EED C6orf120 RAB32 TLCD3A NCDN MSANTD3-TMEFF1 FKBP1B ERLEC1 LRRC59 THAP1 ADORA2B MAD2L1BP TM9SF1 TP53RK COL1A2 IL17RB NUDT4B NUDT4P2 DHX32 SLC25A38 MAGED1 SRPK1
